GO term: convergent extension involved in organogenesis
Species: Mus musculus
Database: Gene Ontology annotations
Description: The morphogenetic process in which an epithelium narrows along one axis and lengthens in a perpendicular axis contribution to the shaping of an organ.
Identifier: GO:0060029
Parent terms: is a convergent extension; part of animal organ development
Child terms with annotated genes: convergent extension involved in neural plate elongation (4); cardioblast migration to the midline involved in heart field formation (1)
Aspect: biological process
Evidence codes: IGI genetic interaction; IMP mutant phenotype

Genes annotated directly (5):
- Dvl2 (dishevelled segment polarity protein 2): acts upstream of or within, IGI with Dvl1 PMID:16116426
- Vangl2 (VANGL planar cell polarity 2): acts upstream of or within, IGI with Wnt5a PMID:17433286
- Frzb (frizzled-related protein): acts upstream of or within, IGI with Wnt5a PMID:17433286
- Wnt5a (WNT family member 5A): acts upstream of or within, IGI with Vangl2 PMID:17433286; IGI with Lrp6 PMID:19795512
- Dvl1 (dishevelled segment polarity protein 1): acts upstream of or within, IGI with Dvl2 PMID:16116426; IMP PMID:16116426

Further genes annotated to more specific terms (2):
- Mesp1 (mesoderm posterior 1)
- Zfp568 (zinc finger protein 568)
